# dorsal region development variant

Organism: Caenorhabditis elegans
Source: WormBase phenotype annotations

Variations in the progression of an animal's anatomy contained in the dorsal region over time, compared to control animals.

Genes whose perturbation gives this phenotype (2):
- hmp-1 (Alpha-catenin-like protein hmp-1;Vinculin): (RNAi) WBPaper00003046
- unc-5 (Netrin receptor unc-5): (allele) WB:WBVar00142936

Identifier: WBPhenotype:0000802
Parent terms: is a body axis development variant
